connective tissue cancer
Homo sapiens, Harmonizome dataset DISEASES Experimental Gene-Disease Association Evidence Scores

A musculoskeletal system cancer that is located_in connective tissue. (Human Disease Ontology, DOID_201)

Set type: disease
Association: gene-disease associations by integrating evidence from experimental studies
Measurement: genetic association by data aggregation from genome-wide association and other genetic association studies

Genes (8):
GRM4, TARDBP, ADAMTS6, ADAMTS17, EGR2, TASOR2, DLEU1, SRP14
